Snx27
Mus musculus, miEAA, miRTarBase mature

microRNAs (36):
- mmu-miR-130a-3p
- mmu-miR-130b-3p
- mmu-miR-148a-3p
- mmu-miR-148b-3p
- mmu-miR-149-5p
- mmu-miR-152-3p
- mmu-miR-1968-5p
- mmu-miR-19a-3p
- mmu-miR-19b-3p
- mmu-miR-1b-5p
- mmu-miR-24-3p
- mmu-miR-297b-3p
- mmu-miR-301a-3p
- mmu-miR-301b-3p
- mmu-miR-30e-5p
- mmu-miR-344d-3p
- mmu-miR-344e-3p
- mmu-miR-410-3p
- mmu-miR-466a-3p
- mmu-miR-466b-3p
- mmu-miR-466c-3p
- mmu-miR-466d-3p
- mmu-miR-466e-3p
- mmu-miR-466m-3p
- mmu-miR-466o-3p
- mmu-miR-466p-3p
- mmu-miR-467g
- mmu-miR-5098
- mmu-miR-541-5p
- mmu-miR-590-3p
- mmu-miR-669f-3p
- mmu-miR-721
- mmu-miR-743a-3p
- mmu-miR-743b-3p
- mmu-miR-7b-5p
- mmu-miR-9-5p
